Organism: Drosophila melanogaster
Source: Gene Ontology annotations
Aspect: biological process
Evidence codes: IDA direct assay; IMP mutant phenotype

Genes annotated directly (5):
- IKKepsilon (I-kappaB kinase epsilon): involved in, IMP PMID:34965418
- Rel (Relish): involved in, IMP PMID:33262294; IMP PMID:34965418
- Stat92E (Signal-transducer and activator of transcription protein at 92E): involved in, IDA PMID:36817462
- Sting (sting): involved in, IMP PMID:33262294; IMP PMID:34965418; IMP PMID:38969190
- Sarm (Sterile alpha and Armadillo motif): involved in, IMP PMID:36817462

GO term: antiviral innate immune response
A defense response against viruses mediated through an innate immune response. An innate immune response is mediated by germline encoded components that directly recognize components of potential pathogens.
Identifier: GO:0140374
Parent terms: is a innate immune response; is a defense response to virus
